Organism: Homo sapiens
Source: Harmonizome dataset GeneRIF Biological Term Annotations
Set type: biological term
Association: gene-biological term associations from literature-supported statements describing functions of genes
Measurement: association by literature curation

Genes (54):
SULF1 DSG3 PRKCG ALB LTF KAT2A COL1A1 APOC3 MIA POLB DCC HSPA9 SLC2A4 NCR3 DNLZ MAP3K1 SULF2 GBP1 ACTG1 AMFR MYO6 RO60 MRTFA SNCA APOA5
MYC COL7A1 GGA1 TOP1 SIAH1 RYR1 PDCD5 PROZ STX18 ROCK1 TP53 APOA1 PTK2 AHCTF1 BAG6 APOA4 ADAM22 SNX5 RYR2 TSFM INF2 HSPA4 TOP2A POLG2 DMD
FSHR SERPINA10 POLG EIF5

Gene set: subdomain
